Organism: Saccharomyces cerevisiae
Source: ChIP-Atlas target genes
Method: ChIP-seq peaks within 5 kb of the transcription start site, averaged over public experiments; at most 1,000 genes are listed

Genes ranked by mean peak score (1000):
YLR152C, GID11, STM1, PCD1, YNR077C, YNR075C-A, PAU6, PAU18, COS10, ZPR1, SLI1, RTA1, RSM27, RPS0A, GPI1, CCH1, GAG1, YLR406C-A, UTP21, RPL31B, DUS4, BLS1, YIL067C, SEC6, RPS24B,
PCI8, MAM33, YLR162W, YLR161W, YLR159W, YLR159C-A, YLR157C-C, YLR156W, YLR156C-A, YLR154C-H, SHH4, RRT15, PUS5, MAS1, ASP3-4, ASP3-3, ASP3-2, ASP3-1, YRB30, SUA5, RAD54, PMR1, MSW1, HUR1, HEL2,
GLO2, DON1, CUP2, CIA1, CCC2, PTI1, MTR3, GTO1, CYS4, CHO2, VTA1, VMA4, TOS4, SWI6, SKG3, SCD5, RPL37A, MRS2, MIP1, EMG1, YNL162W-A, RPL42A, RIA1, IBD2, CBK1,
RGD3, SVP26, SSP1, PFS1, GND1, RPL4B, RAD61, PSF1, HED1, RIM1, RHB1, NPP1, FEN2, ERB1, MSC3, FRE1, CPR6, COA4, CDC123, CCC1, YPT7, YMR001C-A, TAF4, MVP1, MIX17,
CDC5, AIM34, YET3, IDP1, IDH2, IDH1, COX9, CBS1, BRE1, BDF2, UBC1, SUP35, RSM24, PEX4, NGG1, HMO1, ARG82, YFT2, MCM21, HIM1, ECM22, RPS26B, COM2, BRN1, BNA4,
ATP1, SMN1, SCH9, RPS4B, PPX1, MNL1, TPT1, IZH4, ITR2, SEC21, CUS2, TIS11, SLX4, RKM5, NHA1, SCW11, RPL30, RPL24A, HOP2, CGR1, AGA2, YAR009C, SEN34, RFA1, ZUO1,
MAL13, IMA1, ERV29, BIO2, KAP123, GLE2, YPR1, MOR1, XRS2, KEI1, TEM1, SMA2, RPS1B, PIF1, ORC1, MFT1, SLP1, RPB2, PDR5, SRF1, RPL41B, RPL35B, RPL35A, RDI1, PPH21,
CDC53, ARL1, ARF3, ARF2, ARF1, YTA7, YGR266W, MES1, HUA1, FOL2, POL1, MET4, LEU4, INP52, UTP20, RPN10, RIX1, NBL1, AIM46, AIM18, THI80, PNO1, ELG1, VAM6, RXT3,
RPL31A, YPC1, YML003W, YBR184W, YBR182C-A, YAP1, TRM12, SMP1, RPS6B, RPS6A, GLO1, GIS4, FZO1, DTR1, YHR140W, YHR138C, SPS100, RPL42B, RPL36A, RPC10, DSE2, CHS7, YGR117C, RPS23A, NUP57,
MRPL39, ERG6, COG2, RPS9B, RPL21A, RIM2, NTC20, MED8, GDT1, AIM4, RPB9, NPY1, MPS2, MNP1, HSF1, AFT1, SIP5, RPS16A, RPL13B, RIM11, NDE1, BBC1, POP6, MSP1, IMO32,
ERV1, TAD2, SNX4, LOH1, KAR2, IRC18, HCA4, YOR097C, TIF35, RPS7A, RKI1, PPM1, NPL3, GPI17, CYM1, BNA7, TCB3, RPL6A, FPR3, YPK3, RPL4A, RKM3, HMT1, EDS1, CDS1,
YGR146C-A, YBR085C-A, RPL24B, RPL19A, NAT2, MIS1, ECL1, CCM1, AAC3, TIP20, RRT6, RPL9A, INO80, ARO2, VPS13, UBI4, RUB1, RPS27A, PRP19, GRC3, ENT4, YDL012C, TSC13, SLX5, NOP1,
GRX6, ERP3, CDC7, UFD2, RBS1, NUS1, VPS21, TMA46, PTC5, ECM3, YHR022C-A, YHR022C, YHR020W, RPS27B, PMP3, MYO1, MTH1, ECM12, TLD1, YOR296W, YOR293C-A, YOR292C, UAF30, TRM44, SUV3,
SMA1, SKS1, SFT1, RRS1, RPS10A, RPL34A, RPL14A, PHO85, PET117, PCL6, LAC1, HMF1, HIS1, FCY2, FCY21, ERG10, CAP1, BYE1, AUR1, RRP9, SYP1, RPS14A, BPH1, YOR192C-B, YOR192C-A,
YGR161W-B, YFL002W-A, YDR210W-B, YCL019W, TOA1, SLK19, PEX27, YBL071C-B, SSA3, RPS8A, PRS4, KTI11, AST1, AAR2, DMO1, RPS5, JHD2, ILM1, IBA57, ATP2, SKI2, SFP1, DUS3, BDF1, YDR170W-A,
SEC7, HSP42, YEL025C, YEL023C, UPC2, SRL1, SNU13, SLN1, RPL40A, RPL17A, RIP1, PUS7, PRS1, MLP2, GEA2, ESA1, ENV9, DGA1, COY1, CLP1, APC5, AHA1, ADR1, VID28, SNL1,
RPL2B, RPB3, HIS6, FAF1, SUT2, REC8, ICL2, HAA1, YAR1, SUI3, RVB2, IQG1, HSP82, ENV7, CIN2, YOR238W, RPL33B, MGE1, KIN4, HES1, DFR1, ABP140, SIR4, HTB2, HTB1,
HTA2, HTA1, CRF1, ADK1, SIS1, MRP7, LST8, IDP3, HRB1, ASI3, SIA1, SFL1, RUP1, SEG2, PAH1, MSS11, MLH1, HSL1, GFA1, APE1, LFT1, YMD8, CGI121, YLR035C-A, YIL108W,
SMF3, SEC24, MLH2, HPM1, COX5B, RRN11, CAT2, VMA2, VAB2, TPS2, TPS1, TFC1, PTC4, OPY1, ATG14, MIM2, LCL2, ICT1, HRT3, ERG27, CHA4, CDC45, APC9, YDR524C-B, SPS2,
SPS1, SNA2, RBA50, HLR1, AGE1, YPR158W-B, YPR158W-A, YOR142W-A, YOL103W-A, YMR051C, YML045W-A, YML045W, YML040W, YLR256W-A, YLR227W-A, YJR026W, YGR161C-C, YGR038C-A, YER159C-A, YDR316W-B, YDR316W-A, YDR261C-C, YDR098C-A, YBR012W-A, RAD34,
OMS1, IPK1, UGO1, TRS31, TLG1, SDC1, RPL27B, PRP3, YJR056C, PTK2, CDC8, CBF1, APS2, RPS9A, RPL21B, MOT1, ATP4, YPR158C-C, YPR137C-A, YPL257W-B, YPL257W-A, YOL103W-B, YML039W, YLR157C-B, YLR157C-A,
YJR027W, YGR027W-A, YER138C, YER137C-A, YDR365W-A, YDR261C-D, YAR010C, ZTA1, SES1, RPS11B, RPS11A, REB1, NSI1, GIP1, FMP23, FAL1, DAS2, ATG31, YER137C, YER134C, GDI1, YJL118W, RPE1, PHO86, NCA3,
MTC1, LSM1, ASF1, ALB1, RFC3, PUS4, PCL1, MID1, CAF40, RPB7, PDR15, MRP20, DIT2, DIT1, YGR079W, YDL124W, UBP1, TWF1, TOM20, SNA4, SMD1, SLX9, PRP38, PEX8, PCL2,
PAC10, MRPL25, HNT1, CDC48, YDR365W-B, SEM1, ESF1, CDC40, SML1, NTE1, IMD4, HUG1, CMP2, YMR050C, YER160C, SPT2, RAD4, YJL193W, SWE1, SOP4, RPS22A, RPS14B, RPL39, MNN5, SCS22,
RPL32, ROX3, MRP21, MAP2, AVT5, YHP1, UTP6, RPS18A, RPS17B, PPN1, ADA2, YPL088W, YNL320W, YDC1, VNX1, SSU1, SBE22, RLM1, LEM3, KRE1, KIC1, GLR1, GEP4, FIG4, BIG1,
YOS1, VTC1, TDA2, RPS24A, PTP3, ALD5, YMR046C, YMR045C, YBL005W-B, YBL005W-A, NUP116, CSM3, HAP1, YND1, PMI40, PAC2, NUG1, NOP16, FMP52, YPR137C-B, YLR227W-B, YLR225C, YJR028W, BUR2, ADY4,
YPR127W, TOM5, SPN1, SEC62, SCD6, RPS23B, RPB10, RET1, PTP2, PNG1, NPT1, NOG1, NAT3, MSS18, ERI1, EEB1, CTF4, ANT1, WSC2, PRM1, POP3, PMP2, NPP2, MRPL10, MMS21,
HCH1, GTT3, ERG24, EDC3, EAF5, CAF120, PRP39, PRM6, STI1, SFM1, HST3, BUB3, AHC1, VHS3, VAC7, TMC1, SGT1, RSB1, NOB1, MSG5, ETT1, VPS71, YSR3, MRS4, SWR1,
MSN5, YER138W-A, MSH6, GRX3, YDR042C, RSM10, RPC11, NRG1, HEM13, ENA1, YNL033W, YNL019C, YGL039W, VIR1, SIW14, SAM50, PNC1, OCH1, KTR5, HIS4, HHT2, HHF2, CRZ1, NTH2, ECM15,
STH1, RRT14, KGD1, AYR1, YLR326W, TMA10, SFH1, RPL38, REC102, PEX30, NMA1, CWC24, CHS5, NOP9, CYR1, CTK2, CCT8, YDL022C-A, RTK1, GPM2, GPD1, DIA3, YPT52, YKR015C, FPT1,
TOF2, PRY2, YGR174W-A, RBG2, PBP1, ERG1, CBP4, ATF2, NGK1, WSC3, VMA6, RPL6B, NDJ1, HMG2, GMC2, FPR4, SNU71, SEC9, NMA2, MSB2, SPP1, RDS2, ODC1, ISU1, GIP3,
COX11, SHM2, SHM1, RPL22A, REX2, PER33, MNL2, FRS1, BMT6, YNL284C-B, YNL284C-A, RPL16B, RPL16A, RPL11B, PIL1, PDC6, MRP13, GCD2, CTT1, MRX19, AIT1, RPL41A, PCL9, LYS20, INH1,
DLD2, VTC3, ULP1, SWI1, IRC15, CTF19, YOX1, YML6, USA1, TSA1, RPS18B, RCF1, SDS23, RAD6, PRM8, OLE1, GEP7, ERV14, YOS9, YOR142W-B, UTP22, UBC9, UBC5, TGL2, STV1,
STB2, PRP31, NNF2, MAK21, FAR3, YKL107W, SLD2, KTI12, HAP4, ABF1, VMA8, RPL12A, POL5, MRPL9, MAK10, CRM1, AFG1, UBC6, SSA4, RTT105, RPS8B, PRS2, AST2, SWI3, RPL17B,
PFD1, KRE9, ATP12, ATG27, SWC5, SLX1, ROT2, PBP2, OM14, MCX1, DAD3, YPL257W, CLN2, BBP1, YMR247W-A, YDR124W, UTP5, URH1, SXM1, SWF1, RKR1, NCB2, KIN1, INO2, HPT1,
GTO3, GAD1, ECM18, ARO1, YJR079W, OPI3, MOG1, MIR1, HOC1, EAF6, CDC11, BNA2, AIM24, YPR147C, YPR145C-A, YLR046C, STU2, RRP15, RPS0B, NOC4, KAR3, IES3, FRE8, FCF2, ASN2,
ASN1, YKU80, SPG4, MYO5, ILV2, YLR036C, YER084W, YER079W, YER078W-A, UTP7, SER3, PAU23, ICP55, GET2, COX12, AIM9, YLR419W, YLR415C, YLR412C-A, MLG1, VPS36, PUN1, KCS1, INA1, GCV1,
CDC73, SPE2, PSH1, GAL11, DDR2, AIM39, YMR187C, SSO2, RTP1, MRPS17, HSC82, ADD37, TPC1, RRP46, ASK10, ACO2, ACO1, YCR024C-B, YCR023C, SLM5, PMP1, UNG1, RPS17A, NSE5, APT1,
THI21, APM1, FOX2, YPS3, YPS1, YLR125W, TFB4, SRN2, SMK1, SEC8, NHP6A, MAK3, CLF1, ATG11, TRM13, TRM11, SMF1, RPS19A, MSI1, MDH2, HRP1, ZRC1, ADG3, YMR242W-A, YHM2,
SLM4, RPL20A, RPL18A, RNT1, ECM8, ECM33, CUS1, COA6, YPR078C, TKL1, OPY2, NOT5, MRL1, LTP1, YPR203W, YPR202W, YHR218W, YHL049C, YFL068W, YFL067W, YFL066C, YFL065C, YFL064C, YER190C-B, DFP3

Factor: TFA2 (transcription factor TFIIE subunit TFA2)
